Hydrocephalus
Homo sapiens, DisGeNET, all sources

UMLS: C0020255
Class: Disease or Syndrome

Score 0.3 or more (14):
HYDIN, CCDC88C, CCND2, CRPPA, TMEM67, FZD3, POMK, CCDC39, THAS, NMNAT2, SIN3A, STK36, IFT122, EXOC3L2

Score 0.1 to 0.3 (310):
AQP4 AQP1 CCDC85C NME5 ADD1 BOK E2F5 CELSR2 HMGB1 HSPD1 ITGB1 L1CAM PPARA SOX3 DPCD NME7 ULK4 KIF27 MBOAT7 AK7 AK8 CCNO B3GALNT2 DNAAF3 BUB1B
CSF1R DNAH5 FANCC FANCB GPC4 FGFR2 FLNA MTOR B4GALT1 PIK3CA PTEN SMARCB1 TP53 TSC2 OFD1 AP1S2 POMT1 DNAAF11 DNAI1 POMGNT1 CC2D2A CEP290 FUZ COL18A1 POMGNT2
ODAD3 B3GLCT CRB2 ARL3 ARSB ARVCF KIF1A BRCA1 BRAF BRCA2 CENPF CLCN7 COL4A1 COMT COX7B CREBBP CSF2 CTNNB1 CTSK DAG1 DHCR7 DHCR24 DMPK DPH1 EML1
ERCC2 ERCC3 ERCC4 ERCC5 ERF FANCA FANCD2 FANCE FANCF FANCG FBN1 FKTN FGFR1 FGFR3 GALC DRC4 GBA1 GFAP GPC3 GLI2 GLI3 GNAQ GP1BB GUSB HBA1
HBA2 HCCS HNRNPU HRAS IDS IDUA RBPJ KRAS LAMB1 LAMC2 LIG4 MC1R MTM1 MUSK NF1 NF2 NID1 NOTCH1 NOTCH2 NPHP1 NRAS OGDH P4HB PRDX1 PDGFB
PDGFRB PDHA1 PIK3R2 PLG PLOD1 POR PPP1CB PPP2R1A PPP2R5D PRKAR1A MAP2K1 MAP2K2 PTCH1 PEX19 PYCR1 RAD51 RAD51C RAP1A RAP1B RPGR RREB1 CCL2 SLC25A1 SOX2 SOX9
SPAG1 TBXT TBX1 TBX15 TSC1 HIRA TYROBP UFD1 KDM6A VHL WNT3 XRCC2 ZIC2 ZIC3 SHOC2 KMT2D CNTNAP1 TNFSF11 PTCH2 DNAH11 TNFRSF11A LARGE1 ZNHIT3 RECQL4 CHST3
SEC24C CEP104 KIAA0586 PTDSS1 SEC24D FIG4 WASHC5 MFN2 MED12 AKT3 HDAC6 SF3B4 TCIRG1 RXYLT1 MAD2L2 PIBF1 RNASEH2A ARFGEF2 EBP B4GAT1 POLR3A CILK1 ZNF423 KATNIP BICD2
RPGRIP1L SIK3 KIF4A MMACHC DNAH1 ZBTB20 B3GAT3 SLC17A5 B9D1 CCDC22 OSTM1 UBE2T SNX10 GPSM2 GMPPB POMT2 SLC25A24 VSX1 WDPCP TMEM216 NME8 MBTPS2 ZMYND10 TMEM138 SUFU
TREM2 NDUFB11 DLL4 AHI1 NSUN2 MKS1 DNAAF5 RNF125 CCDC40 FANCL ODAD2 RFWD3 CEP55 DNAAF2 FANCI SLC29A3 CHD7 FLVCR2 VAC14 INPP5E CFAP298 RPGRIP1 VANGL2 ARHGAP31 DOCK6
FANCM TRPV4 PIEZO2 FAM111A SMOC1 LMBR1 DNAI2 PORCN TMEM237 CPLANE1 FTO FKRP TMEM231 TCTN1 ROGDI PALB2 CSPP1 TCTN2 FRAS1 ARMC9 B9D2 VANGL1 ODAD4 DNAL1 RSPH3
BRIP1 BLTP1 TMEM107 SLX4 CFAP300 DRC2 RSPH1 DRC1 ODAD1 CEP41 IFT43 LRRC56 DNAAF1 WDR81 DNAAF6 AMER1 CEP120 ESCO2 DNAAF4 TMEM92 ARL13B HYLS1 JMJD1C RSPH9 GAS2L2
SLC13A5 EOGT SUMF1 RSPO2 CYP26C1 MCIDAS RSPH4A DNAJB13 KIF7 DNAAF19

Score below 0.1, mostly text-mined (149):
IL6, EPO, GCLC, TGFB1, TNF, UGCG, NAPA, ENOPH1, CRP, F2R, FOXJ1, IL1B, PRL, NR1I2, IL24, DNAH3, SLC52A2, SPEF2, MINDY4, PWAR1, CFAP52, ACHE, ADCYAP1R1, AFP, APP,
AR, RND3, AVP, BDNF, BMI1, BMP4, CD68, CDC42, CDH5, CDKN1C, CETN2, CNR2, COL1A2, KLF6, COX6B1, CTNND1, ECI1, HBEGF, DUSP2, E2F1, EGF, MARK2, EYA1, F3, F5,
FOXC1, GH1, GLB1, GLDC, GLP1R, IFNG, IGF1, IGFBP1, IKBKB, IL4, CXCL8, ITPR1, LDLR, MYC, MYH2, NCAM1, NELL1, NEO1, NFIA, NFIB, NFIX, NT5E, NTF3, PAFAH1B1, PAK1,
PAK3, PAX2, PAX3, PCBD1, PCM1, PIK3CB, PIK3CD, PIK3CG, PKD2, PSEN1, PTPN11, RMRP, S100A10, S100B, ACSM3, SFTPC, SFTPD, SLC12A2, SLC20A2, SMARCA1, SMARCA4, SMS, TCHH, TNFRSF1A, TP73,
WNT1, EOS, RUVBL1, PSMG1, TP63, MPDZ, ENDOU, WASF1, DLG5, CD163, NHERF1, SPAG6, TUBB3, NDC80, NES, CORO1A, BBS9, CNTN6, DCDC2, CNTN5, RHOF, CDCA8, CHPT1, ADAMTS9, SLC4A10,
ISLR2, PRDM16, CCDC28B, DHDDS, ADAMTS20, ASRGL1, RNF34, SNX27, ARHGAP24, EXOSC6, TTC8, RSS, ARX, IS1, SFTA2, MIR146B, DELYQ11, SFTPA1, MIR630, SFTPA2, TMX2-CTNND1, COMMD3-BMI1, RN7SL263P, H3P47
